Organism: Homo sapiens
Source: Gene Ontology annotations
Aspect: biological process
Evidence codes: IDA direct assay; TAS traceable author statement

Genes annotated directly (4):
- MON1B (MON1 vesicular trafficking associated B): involved in, IDA PMID:21509660
- USF2 (upstream transcription factor 2, c-fos interacting): involved in, TAS PMID:8576131
- CCNT2 (cyclin T2): involved in, IDA PMID:21509660
- USF1 (upstream transcription factor 1): involved in, IDA PMID:2249772

GO term: late viral transcription
The transcription of the final group of viral genes of the viral life cycle, following middle transcription, or where middle transcription doesn't occur, following early transcription. Involves the transcription of genes encoding structural proteins.
Identifier: GO:0019086
Parent terms: is a viral transcription
